# job's syndrome

Organism: Homo sapiens
Source: Harmonizome dataset DISEASES Text-mining Gene-Disease Association Evidence Scores
Set type: disease
Association: gene-disease associations from automated text-mining of biomedical literature
Measurement: association by text-mining

OMIM mapping confirmed by DO. [SN]. (Human Disease Ontology, DOID_3261)

Genes (31):
STAT3, DOCK8, TYK2, CLEC6A, IRAK4, RGCC, CARD9, ST6GALNAC1, IL17A, IL12RB1, PEPD, TLR6, CYBB, MPO, MYD88, MRC1, ADSL, BPI, TRAF6, TLR1, JAK3, HRH2, CD4, TGFBR1, JAK1,
IL4, SOCS3, TNF, JAK2, TGFBR2, MS4A2
